retardation
Homo sapiens, Harmonizome dataset GeneRIF Biological Term Annotations

Set type: biological term
Association: gene-biological term associations from literature-supported statements describing functions of genes
Measurement: association by literature curation

Genes (250):
FOXG1 PGAP2 OCRL RAC1 CAPRIN1 NLGN4X IL1RAPL1 LEP MTOR FUS OMG MVK KLF8 TSPAN7 TARDBP NLGN4Y LEPROTL1 CSMD3 ARX SLC26A4 ORC4 MED12 STIL LIM2 ARHGEF9
LRP5 EEF1A1 JAK2 SMC1A ATP1A2 SHANK2 SPG11 WNK3 MAP2K7 MCM4 BTG2 HSD17B10 PAX6 TSFM MET FGFR3 MRX82 MAOA F8 POU1F1 LAMB2 SIM2 HDAC4 SMC3 GRIN2A
CYB5R3 POMT2 TCF4 GRIA3 HMOX1 MIR622 SEMA3F IGFALS SPART GRM5 ADIPOQ CUL4B DIPK2B NSD1 TSC1 GSTT1 DNAJC6 IGF2BP1 VLDLR ADA DOCK8 CRP PJA1 ZEB2 PARG
PHOX2A GRIN2B KDM5C NEXMIF DCX AVP CHRNA7 KCNK9 CDKL5 PQBP1 HAX1 OPRM1 IGF1 ZNF674 PAK3 ARSA LEPROT GTF2I DIPK2A NFKB1 STAT3 DLG3 SRC TEK KIF11
NKX2-1 PRODH PRSS12 AP4M1 GSN DOP1B SCN1A PTX3 SLC6A8 CD40 LMNA ATRX ALPL RBP4 KRAS HSF4 EEF1A2 MTHFR NXF5 MID2 UBE2A SMARCA1 TP53 CC2D2A IKBKG
DEK SPINK5 SHANK3 HOMER1 FOXN3 GLRA1 SLC38A5 GH1 HMGA2 SLC9A6 CMD1B UPF3B PAPPA MT-CO1 FOXP1 IGFBP3 CACNA2D2 IL6 HEPACAM CRBN BSCL2 GLDC TGFB3 RPS6KA3 PIGV
CDK5R1 DMPK OFD1 MRPL3 SYNGAP1 MECP2 SPAST THRB HTRA1 SLC16A2 L1CAM CPB2 MAGT1 DCAF17 TRAPPC9 MAPK8 STRA6 PTGS2 PHF8 ZNF711 AGTR2 TERC IYD ZNF592 MCPH1
CAMK4 IKZF3 LAMA2 BRWD3 SMS PLP2 NRXN1 CDKL3 PCDH19 MIR494 DIO2 SETBP1 POMT1 MEF2C MCRS1 PTPN1 FLNA CASK NOD2 AGT TBCE FGD1 WWOX TUSC3 DMD
IGFBP1 GRIK2 ZFYVE26 DEL9P HUWE1 NGFR CA8 VCAM1 ANGPT1 CALR IGF1R ZNF630 PTPN6 GHRL CCND1 ACP2 IKZF1 ZCCHC12 HOXA1 FTSJ1 ZDHHC9 POMGNT1 TMEM47 ACSL4 PARP1
PITX3 CSH1 STAU1 NRGN IL25 CACNA1A CASR ASPM RUNX1 SRGAP3 MRX81 RAB3A CNTNAP2 REST IGF2 CC2D1A TECR FMR1 EGF BSX AQP2 NPAS4 FKRP SOX3 OPHN1
